Disease: lung disease
Species: Homo sapiens
Database: Alliance of Genome Resources disease annotations
Description: A lower respiratory tract disease in which the function of the lungs is adversely affected by narrowing or blockage of the airways resulting in poor air flow, a loss of elasticity in the lungs that produces a decrease in the total volume of air that the lungs are able to hold, and clotting, scarring, or inflammation of the blood vessels that affect the ability of the lungs to take up oxygen and to release carbon dioxide.
Identifier: DOID:850
Synonyms: LUNG DISEASE, NON-SPECIFIC; lung diseases; Pulmonary Disease; pulmonary diseases
Parent terms: is a lower respiratory tract disease
Child terms with annotated genes: immunodeficiency 107 (1); immunodeficiency 131 (1); lung-brain developmental disorder (1); syndromic microphthalmia 9 (1); respiratory failure (111); pulmonary alveolar microlithiasis (1); pulmonary alveolar proteinosis (12); alveolar echinococcosis (4); paracoccidioidomycosis (9); newborn respiratory distress syndrome (23); alpha 1-antitrypsin deficiency (16); cystic fibrosis (100); cystic echinococcosis (5); acute chest syndrome (7); obstructive lung disease (448); middle lobe syndrome (1); bronchiolitis (39); pulmonary tuberculosis (91); interstitial lung disease (248); lymphangioleiomyomatosis (14); scimitar syndrome (2); pneumonia (112); pulmonary artery disease (26); pulmonary hypertension (262); hepatopulmonary syndrome (9); Lung Agenesis (1); Lung Injury (69); Pulmonary Atelectasis (1); Lung Neoplasms (505); Fungal Lung Diseases (42); Bacterial Lung Diseases (40); pulmonary eosinophilia (11); toxocariasis (1)
Further genes annotated only to more specific terms: 1052
Evidence codes: IAGP association of genotype and phenotype; IDA direct assay; IEA electronic annotation; IEP expression pattern; IMP mutant phenotype

Associated genes (217):
- MAP3K5: marker via orthology, IEA based on Map3k5 (Rno)
- FCGR2B: implicated via orthology, IEA based on Fcgr2b (Rno)
- P2RY12: implicated via orthology, IEA based on P2ry12 (Rno)
- PTCH1: marker via orthology, IEA based on Ptch1 (Rno)
- LBP: implicated, IMP PMID:19115038 | marker, IEP PMID:19718443
- INS: implicated, IDA PMID:16143347
- F3: marker via orthology, IEA based on F3 (Rno)
- BDKRB2: implicated via orthology, IEA based on Bdkrb2 (Rno)
- SCNN1G: marker via orthology, IEA based on Scnn1g (Rno)
- COL4A3: marker, IEP PMID:25105010
- PECAM1: marker via orthology, IEA based on Pecam1 (Rno)
- NOD2: implicated via orthology, IEA based on Nod2 (Rno)
- CASC2: implicated, IMP PMID:33174006
- CYP1A1: implicated via orthology, IEA based on Cyp1a1 (Rno)
- EGFR: marker, IEP PMID:11894009 | marker via orthology, IEA based on Egfr (Rno)
- ERCC3: implicated, IAGP PMID:16835333
- TIMP2 (TIMP metallopeptidase inhibitor 2): implicated via orthology, IEA based on Timp2 (Rno)
- IL18: marker, IEP PMID:19265174 | implicated, IAGP PMID:20522205 | marker via orthology, IEA based on Il18 (Rno)
- TLR9: marker, IEP PMID:18763053
- MTOR: implicated, IMP PMID:22483544
- IL33R: marker, IEP PMID:18794051
- ATP1A2: implicated via orthology, IEA based on Atp1a2 (Rno)
- CASP12: marker via orthology, IEA based on Casp12 (Rno)
- ERCC2 (ERCC excision repair 2, TFIIH core complex helicase subunit): implicated, IAGP PMID:17498557
- ACE: implicated via orthology, IEA based on Ace (Rno)
- CX3CL1: marker via orthology, IEA based on Cx3cl1 (Rno)
- IL2: marker, IEP PMID:24292748 | marker via orthology, IEA based on Il2 (Rno)
- TREM1: implicated via orthology, IEA based on Trem1 (Rno)
- HLA-DPB1: implicated, IAGP PMID:21186201
- PAK1: implicated via orthology, IEA based on Pak1 (Rno)
- ACKR1: implicated, IAGP PMID:22207676
- SFTPA2: marker via orthology, IEA based on Sftpa1 (Rno)
- CASP3: marker via orthology, IEA based on Casp3 (Rno)
- EYA1: marker via orthology, IEA based on Eya1 (Rno)
- IL18R1: marker, IEP PMID:19265174
- FADD: marker via orthology, IEA based on Fadd (Rno)
- SELP (selectin P): marker via orthology, IEA based on Selp (Rno)
- NSMCE3: implicated, IAGP
- NOS2: marker via orthology, IEA based on Nos2 (Rno)
- DEFB1: marker, IEP PMID:15463886 | implicated, IAGP PMID:21077791
- C3AR1: marker via orthology, IEA based on C3ar1 (Rno)
- MIR330: marker via orthology, IEA based on Mir330 (Rno)
- DEFB4A: marker, IEP PMID:9843998
- SERPINE1 (serpin family E member 1): marker via orthology, IEA based on Serpine1 (Rno) | marker, IEP PMID:12730079; IEP PMID:19855955; IEP PMID:20110652
- CCL4L1: implicated via orthology, IEA based on Ccl4 (Rno)
- NR3C1: implicated, IAGP PMID:18047640 | marker via orthology, IEA based on Nr3c1 (Rno)
- EPHX2: implicated via orthology, IEA based on Ephx2 (Rno)
- IGF2: marker via orthology, IEA based on Igf2 (Rno)
- FCGR1BP: implicated via orthology, IEA based on Fcgr1a (Rno)
- GPX3: marker via orthology, IEA based on Gpx3 (Rno)
- ELANE: implicated via orthology, IEA based on Elane (Rno)
- MMP2: marker via orthology, IEA based on Mmp2 (Rno)
- VCAM1: marker via orthology, IEA based on Vcam1 (Rno)
- GSTM1: implicated, IAGP PMID:15928955
- CBX7: marker, IEP PMID:22214847
- TLR4: implicated via orthology, IEA based on Tlr4 (Rno)
- MT-CO2: marker via orthology, IEA based on Mt-co2 (Rno)
- FCGR2C: implicated via orthology, IEA based on Fcgr2b (Rno)
- PPP1R9B: marker, IEP PMID:21598252
- AFF4 (ALF transcription elongation factor 4): marker via orthology, IEA based on Aff4 (Rno)
- IL1RN: marker via orthology, IEA based on Il1rn (Rno)
- CXCL3: marker via orthology, IEA based on Cxcl1 (Rno)
- IL17C (interleukin 17C): marker via orthology, IEA based on Il17c (Rno)
- AKT1: marker via orthology, IEA based on Akt1 (Rno)
- PDGFB (platelet derived growth factor subunit B): marker via orthology, IEA based on Pdgfb (Rno)
- IL17A: marker via orthology, IEA based on Il17a (Rno)
- FGF2: implicated via orthology, IEA based on Fgf2 (Rno)
- CAT: implicated via orthology, IEA based on Cat (Rno) | implicated, IAGP PMID:19897513
- SELE: marker via orthology, IEA based on Sele (Rno)
- PLA2G2A: marker via orthology, IEA based on Pla2g2a (Rno)
- GSR: marker via orthology, IEA based on Gsr (Rno)
- TLR2: implicated via orthology, IEA based on Tlr2 (Rno) | implicated, IAGP PMID:18602432
- CBX5: implicated, IMP PMID:22900142
- CXCR2: implicated via orthology, IEA based on Cxcr2 (Rno)
- ERBB2: implicated via orthology, IEA based on Erbb2 (Rno)
- CCL5: marker via orthology, IEA based on Ccl5 (Rno)
- FASLG: marker via orthology, IEA based on Faslg (Rno)
- CSF3: implicated, IDA PMID:21155037; IDA PMID:14585735 | marker via orthology, IEA based on Csf3 (Rno)
- C5AR1: marker via orthology, IEA based on C5ar1 (Rno)
- ALB: implicated via orthology, IEA based on Alb (Rno)
- TGFB1: marker via orthology, IEA based on Tgfb1 (Rno) | implicated, IAGP PMID:18424453; IAGP PMID:19466271
- SCGB3A2: marker, IEP PMID:19418968
- GJA1: marker via orthology, IEA based on Gja1 (Rno)
- CASP8: marker via orthology, IEA based on Casp8 (Rno)
- TACR1: implicated via orthology, IEA based on Tacr1 (Rno)
- VIP: implicated via orthology, IEA based on Vip (Rno)
- PTPRB: marker, IEP PMID:25105010
- MICA (MHC class I polypeptide-related sequence A): marker via orthology, IEA based on Mill1 (Rno)
- CDKN2A: implicated via orthology, IEA based on Cdkn2a (Rno)
- MMP9: marker, IEP PMID:20335295; IEP PMID:17914564; IEP PMID:20216542 | implicated via orthology, IEA based on Mmp9 (Rno)
- MAP2K3: marker, IEP PMID:24233520
- CDH13 (cadherin 13): implicated, IAGP PMID:9737784 | implicated via orthology, IEA based on Cdh13 (Rno)
- PAWR: marker via orthology, IEA based on Pawr (Rno)
- F2RL1: marker via orthology, IEA based on F2rl1 (Rno)
- IL6: marker via orthology, IEA based on Il6 (Rno) | implicated via orthology, IEA based on Il6 (Rno) | marker, IEP PMID:15547537
- ADORA1: implicated via orthology, IEA based on Adora1 (Rno)
- MIR223: marker via orthology, IEA based on Mir223 (Rno)
- ITGAM: implicated via orthology, IEA based on Itgam (Rno)
- SFTPC: implicated, IAGP PMID:16910460; IAGP PMID:11207353 | marker, IEP PMID:8569184
- FCGR2A: implicated via orthology, IEA based on Fcgr2a (Rno)
- EDNRA: implicated, IAGP PMID:20028935
- ERN1 (endoplasmic reticulum to nucleus signaling 1): marker via orthology, IEA based on Ern1 (Rno)
- GSN: marker via orthology, IEA based on Gsn (Rno)
- SLPI: marker via orthology, IEA based on Slpi (Rno) | implicated via orthology, IEA based on Slpi (Rno)
- IL1B: implicated, IAGP PMID:17584583 | marker via orthology, IEA based on Il1b (Rno)
- BID: marker via orthology, IEA based on Bid (Rno)
- SFTPA1: implicated, IAGP PMID:16429424 | marker via orthology, IEA based on Sftpa1 (Rno) | marker, IEP PMID:9230741; IEP PMID:8569184
- TP53: implicated via orthology, IEA based on Tp53 (Rno)
- CFTR: implicated, IAGP PMID:19952026; IAGP PMID:8535440; IAGP PMID:7521937; 4 more
- C3: marker via orthology, IEA based on C3 (Rno)
- VEGFA: marker via orthology, IEA based on Vegfa (Rno)
- GATA2: marker via orthology, IEA based on Gata2 (Rno)
- ADORA2A: implicated via orthology, IEA based on Adora2a (Rno)
- NAT1: implicated, IAGP PMID:9626964
- NQO1: implicated, IAGP PMID:19017358; IAGP PMID:15781212; IAGP PMID:18798003; 1 more | marker via orthology, IEA based on Nqo1 (Rno)
- CD14: marker via orthology, IEA based on Cd14 (Rno)
- ABCA3: implicated, IAGP PMID:24871971
- MIF: marker, IEP PMID:17585860 | implicated via orthology, IEA based on Mif (Rno) | implicated, IAGP PMID:17585860
- HSPA5: marker via orthology, IEA based on Hspa5 (Rno)
- BAX: marker via orthology, IEA based on Bax (Rno)
- SIX1: marker via orthology, IEA based on Six1 (Rno) | marker, IEP PMID:24528972
- MUL1: marker via orthology, IEA based on Mul1 (Rno)
- FOXA1: marker via orthology, IEA based on Foxa1 (Rno)
- TRPA1: implicated via orthology, IEA based on Trpa1 (Rno)
- PROCR: marker via orthology, IEA based on Procr (Rno)
- NAT2: implicated, IAGP PMID:8961976
- SCNN1B: marker via orthology, IEA based on Scnn1b (Rno)
- BCL2: marker via orthology, IEA based on Bcl2 (Rno)
- KDR: marker via orthology, IEA based on Kdr (Rno)
- CNTN2: marker, IEP PMID:24292748
- NFKBIA: marker via orthology, IEA based on Nfkbia (Rno)
- CXCL5: implicated via orthology, IEA based on Cxcl6 (Rno)
- ADRA2A: marker via orthology, IEA based on Adra2a (Rno)
- SFTPD: marker, IEP PMID:20435656 | marker via orthology, IEA based on Sftpd (Rno) | implicated, IDA PMID:17974096; IDA PMID:20413160
- CCR2: marker, IEP PMID:19733456 | implicated, IAGP
- GSTT1: implicated, IAGP PMID:11477481
- EGR1: marker via orthology, IEA based on Egr1 (Rno)
- NPPA: implicated, IDA PMID:23422200
- IL17F (interleukin 17F): marker via orthology, IEA based on Il17f (Rno)
- PLAU: marker via orthology, IEA based on Plau (Rno) | marker, IEP PMID:2054790
- FIS1: marker via orthology, IEA based on Fis1 (Rno)
- AGER: marker via orthology, IEA based on Ager (Rno)
- PROC: implicated, IDA PMID:16553944; IDA PMID:18367148; IDA PMID:19782612
- MFN1: marker via orthology, IEA based on Mfn1 (Rno)
- IL4: implicated via orthology, IEA based on Il4 (Rno)
- SCNN1A: marker via orthology, IEA based on Scnn1a (Rno)
- SERPING1: implicated, IDA PMID:11685347
- ADA: marker via orthology, IEA based on Ada (Rno)
- CCL4: implicated via orthology, IEA based on Ccl4 (Rno)
- ACTR2: marker, IEP PMID:37731513
- OPA1 (OPA1 mitochondrial dynamin like GTPase): marker via orthology, IEA based on Opa1 (Rno)
- IL13: marker, IEP PMID:20716936 | marker via orthology, IEA based on Il13 (Rno)
- CAV1: marker via orthology, IEA based on Cav1 (Rno)
- ADAR: implicated via orthology, IEA based on Adar (Rno)
- CXCL6: implicated via orthology, IEA based on Cxcl6 (Rno)
- MIR155: implicated via orthology, IEA based on Mir155 (Rno)
- FOS: marker via orthology, IEA based on Fos (Rno)
- CCL2: marker via orthology, IEA based on Ccl2 (Rno)
- F2: implicated via orthology, IEA based on F2 (Rno)
- FGA: marker via orthology, IEA based on Fga (Rno)
- SHH: marker via orthology, IEA based on Shh (Rno)
- IL12B: marker via orthology, IEA based on Il12b (Rno)
- FAS: marker via orthology, IEA based on Fas (Rno)
- ACE2: implicated, IDA PMID:16001071 | marker via orthology, IEA based on Ace2 (Rno)
- AKAP12: marker via orthology, IEA based on Akap12 (Rno)
- LY96: implicated via orthology, IEA based on Ly96 (Rno)
- CCL4L2: implicated via orthology, IEA based on Ccl4 (Rno)
- ICAM1: marker via orthology, IEA based on Icam1 (Rno)
- IL22: implicated, IDA PMID:20463292
- AQP5: marker via orthology, IEA based on Aqp5 (Rno)
- APEX1: marker via orthology, IEA based on Apex1 (Rno)
- THBD: marker via orthology, IEA based on Thbd (Rno) | implicated, IMP PMID:19536047
- MEFV (MEFV innate immunity regulator, pyrin): implicated, IAGP PMID:12746942
- GGT5: marker via orthology, IEA based on Ggt5 (Rno)
- ERCC6: implicated, IAGP PMID:18789574
- XDH (xanthine dehydrogenase): marker via orthology, IEA based on Xdh (Rno)
- RNASE3: marker via orthology, IEA based on Rnase3 (Rno)
- IFNG: marker, IEP PMID:24292748 | marker via orthology, IEA based on Ifng (Rno)
- DDIT3: marker via orthology, IEA based on Ddit3 (Rno)
- PPARG: marker via orthology, IEA based on Pparg (Rno)
- LTF (lactotransferrin): marker, IEP PMID:16905637
- HMGB1 (high mobility group box 1): marker via orthology, IEA based on Hmgb1 (Rno)
- MYC: marker via orthology, IEA based on Myc (Rno)
- CYP2B6: marker via orthology, IEA based on Cyp2b1 (Rno)
- MMP7: marker via orthology, IEA based on Mmp7 (Rno) | marker, IEP PMID:19596921
- ESR2: implicated via orthology, IEA based on Esr2 (Rno)
- GOT1: marker via orthology, IEA based on Got1 (Rno)
- MFN2: marker via orthology, IEA based on Mfn2 (Rno)
- GSTP1: implicated, IMP PMID:18962899
- IGF1: marker, IEP PMID:37731513
- SFTPB: marker via orthology, IEA based on Sftpb (Rno) | marker, IEP PMID:8569184; IEP PMID:16274485; IEP PMID:16042774
- MYLK: implicated, IAGP PMID:16399953
- TNF: marker via orthology, IEA based on Tnf (Rno) | marker, IEP PMID:9462189 | implicated, IAGP PMID:30412745 | implicated via orthology, IEA based on Tnf (Rno)
- AXIN2: marker via orthology, IEA based on Axin2 (Rno)
- MIR21: marker via orthology, IEA based on Mir21 (Rno) | implicated via orthology, IEA based on Mir21 (Rno)
- NOS3: marker via orthology, IEA based on Nos3 (Rno)
- MUC1: marker, IEP PMID:15526815; IEP PMID:10931429
- SCGB1A1: marker via orthology, IEA based on Scgb1a1 (Rno)
- IRF1: marker via orthology, IEA based on Irf1 (Rno)
- CREB5: marker, IEP PMID:25105010
- MPO: implicated, IDA PMID:19483113
- ITGB2: implicated via orthology, IEA based on Itgb2 (Rno)
- FLT1: implicated via orthology, IEA based on Flt1 (Rno)
- IL15: marker, IEP PMID:17784951
- HMOX1: marker via orthology, IEA based on Hmox1 (Rno)
- COL5A2 (collagen type V alpha 2 chain): marker, IEP PMID:37731513
- CXCL1: marker via orthology, IEA based on Cxcl1 (Rno)
- CASP7 (caspase 7): implicated, IDA PMID:23979166
- PTGS2 (prostaglandin-endoperoxide synthase 2): marker via orthology, IEA based on Ptgs2 (Rno)
- CXCL2: marker via orthology, IEA based on Cxcl1 (Rno), Cxcl2 (Rno)
- CXCL8: marker, IEP PMID:24211414; IEP PMID:28506137
- IL10: implicated, IAGP PMID:30412745 | implicated via orthology, IEA based on Il10 (Rno) | marker, IEP PMID:24292748
- SERPINC1 (serpin family C member 1): implicated, IDA PMID:17940748
- IL1A: marker, IEP PMID:11917281
- ATRX: marker, IEP PMID:31499081
- MIR96: marker via orthology, IEA based on Mir96 (Rno)
- FCGR1A: implicated via orthology, IEA based on Fcgr1a (Rno)

Shown not to apply (3):
- IL10 : not implicated, IAGP PMID:30412745
- MMP1 (matrix metallopeptidase 1)
- TNF : not implicated, IAGP PMID:30412745
